Organism: Homo sapiens
Source: Harmonizome
curated annotations of genes with biological processes

NEUROD2, NSMF, PTEN, REST (cellular response to electrical stimulus; Any process that results in a change in state or activity of a cell (in terms of movement, secretion, enzyme production, gene expression, etc.) as a result of an electrical stimulus. (Gene Ontology, GO_0071257))
SPAM1, STXBP1, ZP3 (regulation of acrosomal vesicle exocytosis; Any process that modulates the frequency, rate or extent of acrosomal vesicle exocytosis. (Gene Ontology, GO_2000367))
TREM2 (positive regulation of synapse pruning)
BMP4, FOXD1, SIX2, SOX8, SOX9 (regulation of kidney development; Any process that modulates the rate, frequency or extent of kidney development. Kidney development is the process whose specific outcome is the progression of the kidney over time, from its formation to the mature structure. The kidney is an organ that filters the blood and excretes the end products of body metabolism in the form of urine. (Gene Ontology, GO_0090183))
CRHBP, TGM2 (cellular response to cocaine; Any process that results in a change in state or activity of a cell (in terms of movement, secretion, enzyme production, gene expression, etc.) as a result of a cocaine stimulus. Cocaine is a crystalline alkaloid obtained from the leaves of the coca plant. (Gene Ontology, GO_0071314))
OPN5 (detection of UV; The series of events in which an ultraviolet radiation (UV light) stimulus is received and converted into a molecular signal. Ultraviolet radiation is electromagnetic radiation with a wavelength in the range of 10 to 380 nanometers. (Gene Ontology, GO_0009589))
LRRK2, VPS35 (negative regulation of vacuolar transport; Any process that stops, prevents or reduces the frequency, rate or extent of vacuolar transport. (Gene Ontology, GO_1903336))
SIX3, TMEM79 (epithelial cell maturation; The developmental process, independent of morphogenetic (shape) change, that is required for an epithelial cell to attain its fully functional state. An epithelial cell is a cell usually found in a two-dimensional sheet with a free surface. (Gene Ontology, GO_0002070))
AK5, NUDT18 (dADP metabolic process; The chemical reactions and pathways involving dADP, deoxyadenosine diphosphate (2'-deoxyadenosine 5'-diphosphate). (Gene Ontology, GO_0046056))
BMP4, GATA3, PAX2 (nephric duct formation; The developmental process pertaining to the initial formation of a nephric duct. A nephric duct is a tube that drains a primitive kidney. (Gene Ontology, GO_0072179))
ABCB1, ATP8B1, CA2, PDZK1, RAB11B, STC1 (regulation of monoatomic anion transport; Any process that modulates the frequency, rate or extent of the directed movement of anions, atoms or small molecules with a net negative charge into, out of or within a cell, or between cells, by means of some agent such as a transporter or pore. (Gene Ontology, GO_0044070))
DCANP1, NEUROG1, TIFAB (negative regulation of saliva secretion)
CTNNB1, OSR2, OXSR1 (embryonic skeletal limb joint morphogenesis; The process, occurring in the embryo, in which the anatomical structures of a skeletal limb joint are generated and organized. A skeletal limb joint is the connecting structure between the bones of a limb. (Gene Ontology, GO_0036023))
ADRB1, CHRNB2, FXR1, PARP1, PER3, PTGDS (regulation of circadian sleep/wake cycle, sleep; Any process that modulates the frequency, rate or extent of sleep; a readily reversible state of reduced awareness and metabolic activity that occurs periodically in many animals. (Gene Ontology, GO_0045187))
MBL2, RECK, STAT3, TIMP3 (regulation of metalloendopeptidase activity)
NTMT1 (peptidyl-alanine modification; The modification of peptidyl-alanine. (Gene Ontology, GO_0018194))
BMP4, WNT7B (bronchus development; The biological process whose specific outcome is the progression of a bronchus from an initial condition to its mature state. This process begins with the formation of the bronchus and ends with the mature structure. The bronchus is the portion of the airway that connects to the lungs. (Gene Ontology, GO_0060433))
FRAT1, FRAT2, GSK3B, PPP1CA (beta-catenin destruction complex disassembly)
GSC, SOX9, WNT8A (neural crest cell fate commitment; The process in which a cell becomes committed to become a neural crest cell. (Gene Ontology, GO_0014034))
PRDM1, TGFBR2, ZNF683 (regulation of NK T cell differentiation; Any process that modulates the frequency, rate or extent of natural killer T cell differentiation. (Gene Ontology, GO_0051136))
KIF19 (axonemal microtubule depolymerization; The removal of tubulin heterodimers from one or both ends of an axonemal microtubule. An axonemal microtubule is a microtubule in the axoneme of a cilium or flagellum; an axoneme contains nine modified doublet microtubules surrounding a pair of single microtubules. (Gene Ontology, GO_0060404))
INHA, INHBA, INHBB (regulation of follicle-stimulating hormone secretion; Any process that modulates the frequency, rate or extent of the regulated release of follicle-stimulating hormone. (Gene Ontology, GO_0046880))
NOG, PAX2, PPP3CA, RET (positive regulation of glomerulus development; Any process that increases the rate, frequency or extent of glomerulus development, the progression of the glomerulus over time from its initial formation until its mature state. The glomerulus is a capillary tuft surrounded by Bowman's capsule in nephrons of the vertebrate kidney. (Gene Ontology, GO_0090193))
DACT1, DACT2, DAND5, NOMO3 (regulation of nodal signaling pathway; Any process that modulates the frequency, rate or extent of nodal signaling pathway. (Gene Ontology, GO_1900107))
ATG4A, ATG4B, ATG4C, ATG4D, SIRT6 (protein delipidation; The breakage of covalent bonds to detach lipid groups from a protein. (Gene Ontology, GO_0051697))
CD300LF, PARP14 (regulation of interleukin-4-mediated signaling pathway; Any process that modulates the frequency, rate or extent of interleukin-4-mediated signaling pathway. (Gene Ontology, GO_1902214))
COX10, COX15 (heme a metabolic process; The chemical reactions and pathways involving heme a, a derivative of heme found in cytochrome aa3. (Gene Ontology, GO_0046160))
ADAM17, ADIPOQ, APOH, MAEA (regulation of myeloid cell apoptotic process; Any process that modulates the frequency, rate, or extent of myeloid cell apoptotic process. (Gene Ontology, GO_0033032))
ADIPOQ (regulation of metanephric podocyte development; Any process that modulates the frequency, rate or extent of metanephric glomerular visceral epithelial cell development. (Gene Ontology, GO_2000477))
AGT, AGTR1, PARK7, RFK (positive regulation of NAD(P)H oxidase activity; Any process that activates or increases the activity of the enzyme NAD(P)H oxidase. (Gene Ontology, GO_0033864))

Collection: GO Biological Process Annotations 2023
